fucose binding
Bos taurus, Gene Ontology annotations

Binding to fucose, the pentose 6-deoxygalactose.

Identifier: GO:0042806
Parent terms: is a monosaccharide binding
Aspect: molecular function
Evidence codes: IBA biological aspect of ancestor; IEA electronic annotation; ISS sequence or structural similarity

Genes annotated directly (5):
- ASGR2 (asialoglycoprotein receptor 2): enables, IBA
- CLEC10A (C-type lectin domain containing 10A): enables, IBA
- COLEC11 (collectin subfamily member 11): enables, ISS; IEA
- FUOM (fucose mutarotase): enables, ISS; IBA
- SELP (selectin P): enables, IEA
